Gene set: abnormal fetal derived definitive erythrocyte cell number
Species: Mus musculus (genes given as human orthologs)
Database: Harmonizome dataset MPO Gene-Phenotype Associations
Description: anomaly in the number of a fetal liver derived enucleated erythrocytes, which mature in macrophage islands within the liver, enucleate, and then enter the bloodstream; these resemble adult erythrocytes in that they are small (3- to 6- times smaller than primitive erythrocytes) and produce adult hemoglobins (Mammalian Phenotype Ontology, MP_0011241)
Link: http://www.informatics.jax.org/searches/Phat.cgi?id=MP:0011241
Set type: phenotype
Association: gene-phenotype associations from phenotyping studies of knockout mice
Measurement: association by various assays depending on phenotype

Genes (7):
CCBE1, EPO, IKZF1, JARID2, MIR451A, SPI1, TTC7A
